abnormal lymphatic vessel endothelium morphology
Mus musculus, Mouse Genome Informatics, Mammalian Phenotype annotations of single-gene genotypes

any structural anomaly of the thin layer of flat cells that line the lymphatic vessels and form a barrier between circulating lymph in the lumen and the rest of the vessel wall

Identifier: MP:0010195
Parent terms: is a abnormal lymphatic vessel morphology
Child terms with annotated genes: abnormal lymphatic vessel endothelial cell morphology (8)

Genes whose perturbation gives this phenotype (3):
- Syk (spleen tyrosine kinase): Syk<tm1Paw>/Syk<tm1Paw> PMID:20230750
- Cdh5 (cadherin 5): Cdh5<tm3(Cdh5/Ctnna1)Dvst>/Cdh5<tm3(Cdh5/Ctnna1)Dvst> PMID:24567373
- Heg1 (heart development protein with EGF-like domains 1): Heg1<tm1Mlkn>/Heg1<tm1Mlkn> PMID:19151727

Further genes annotated to more specific terms (6):
- Nrp2 (neuropilin 2)
- Sema3f (sema domain, immunoglobulin domain (Ig), short basic domain, secreted, (semaphorin) 3F)
- Prox1 (prospero homeobox 1)
- Cyp26b1 (cytochrome P450, family 26, subfamily b, polypeptide 1)
- Clec1b (C-type lectin domain family 1, member b)
- Plxna1 (plexin A1)
